PMC8194991-s3 Gse136043 Lc bbab197.xls-Down-Gene Symbol
Homo sapiens, Enrichr library Rummagene signatures

Study: PMC8194991, GSE136043
Set type: gene sets mined from supplementary tables of open-access papers
Resource: https://rummagene.com/

Labelled down (739):
ASPRV1, SCUBE1, KCTD9, ASB9, LAYN, GPM6B, ADRA1D, MYO10, ERG, IPO9, CT45A3, EFCC1, CACNA2D3, SLIT2, PLCE1, PCM1, PROS1, NDRG2, RS1, PTPN21, LEPR, NRG1, CNTNAP3C, EPAS1, EMP2,
MSR1, ARHGAP6, PDE5A, LRRK2, NDST1, AKR1C3, DIPK2B, ITGA8, SEMA3B, SSTR1, TSHZ3, SPX, SETBP1, WDR5B, HHIP, PEAK1, TMEM237, APOBEC2, PF4, DENND3, WIF1, PTGIR, SLC16A12, LIMCH1, ALKAL2,
GKN2, TGFB2, ID1, NFAM1, P2RY14, ARHGEF10, UGT2B7, AGTR1, SLC39A8, WNT2, ITIH5, GNAZ, ANKRD1, CT45A9, CREBBP, AFF3, NR5A2, HAS1, WASF3, ACR, SLCO4C1, ITLN1, GPSM1, RDX, RPL37,
IL20RA, FIBIN, LRRC75A, EGFL7, PDE7A, NPNT, LDB2, LBH, CD34, USP47, GJC2, FAM167A, WNT11, PODXL, MCOLN3, CDC42EP2, MS4A15, NR2E3, MS4A7, SDC2, AFF2, SSMEM1, HMGCLL1, SPN, MYH2,
KIF1C, APCDD1, OTULINL, VEPH1, MTCL3, MME, LMTK1, CADM3, ZHX3, PRSS50, CFP, GRIA1, SCEL, AJUBA, SPRYD7, PDE2A, CT45A2, DEFA5, SPOCK2, AOX1, KBTBD11, FERMT2, KIF26A, LILRA2, PLEKHM3,
PSKH1, CASS4, LILRA1, AKNA, DPP6, SAG, ANKRD12, RTKN2, CT45A8, UGT2B17, KLB, SENP6, ZEB1, S100A3, LRATD1, POLR2M, TBX4, SIRPB1, RBMY1D, SCHIP1, ADAMTS8, ZC3H7B, VSNL1, KRT28, CD36,
MTMR9, SCN7A, LIN7A, BTK, CLEC3B, FZD10, POLR3H, AMOTL2, CAV3, GNG11, MIGA1, ZC3H12B, IQCJ-SCHIP1, TTI2, NKX3-1, GBP7, CLDN18, KCTD16, XCL1, CYP21A1P, SEPTIN10, LMO2, OASL, PDS5B, FABP5P3,
TRIM7, AHRR, ADPRH, MARCO, ADAMTSL4, PTN, BEX1, DHFR, SVEP1, SNX22, DISP1, STARD13, FGF12, IL16, PCDH9, CT45A10, PTCRA, RBMY1A1, HSPA12B, MGARP, AGER, TMEM233, NXPH3, NOS2, CCDC38,
H3-5, ZNF365, SOBP, JAML, ROR1, NDNF, RGCC, PLBD1, TTC7A, SGCD, CYS1, UGT2B10, NOVA2, GABARAPL3, SPRING1, SLC16A4, ITGA4, LILRB2, USHBP1, TEX14, LPAR1, ANO1, RBMY1J, MLPH, CLDN11,
AAMDC, RDH11, BDNF, LILRB5, ABCA8, CAV1, DPT, FRMD3, GLIPR2, B3GALNT1, TAMALIN, FMO2, FYB2, MYOM2, ABCB1, CADM1, UGT2B15, XCL2, MFAP4, CNTNAP3B, ROBO4, THSD4, RBMY1B, KHDRBS2, S100A4,
FLYWCH1, ENTREP2, DHFR2, NCKAP5, PPP1R17, GPR42, ANKRD11, AOC3, JAKMIP2, ANKRD2, SEPTIN11, YIF1B, SKIDA1, MAL, PID1, OR4F3, HOXA4, GPC5, TNNI2, PDZD2, NMT2, SCNN1G, APLN, GIMAP4, TOX2,
OXGR1, PCDHA3, OLFML2A, GHR, RECK, SLC35B4, PCDH12, TBX5, MYZAP, QRFPR, CAB39L, COL13A1, PEAR1, LVRN, FST, GPATCH11, GJD3, B3GALT2, GFRA2, FUT1, NCAM2, MYOC, MAPK4, ADGRL2, OR4F29,
SH2D1B, TMC7, TMEM139, OTC, PRKG2, LRRTM4, TNNC1, CDKN1C, BTNL9, KLHL41, ANXA3, UACA, JAM2, SYNE1, DPY19L4, HOXA5, ACADL, HLF, EIF5, CCDC152, CNTNAP3, HDC, DPF3, TTC19, LYG2,
CNTN6, EYA4, SCN3B, ST8SIA1, TRARG1, NEBL, PLEKHA1, GPM6A, LRRC19, CYP3A5, SMAD6, LAMC3, IL15, RETREG1, NOTCH4, FAXDC2, PRKCE, ROCK2, PSAPL1, THSD1, NFYB, NHSL1, HTR1A, CGN, KANK4,
L1TD1, RGP1, GZMH, FABP12, PRSS38, CAV2, CBFA2T3, STARD8, CES1P1, ABLIM1, ADRB2, FAM110D, FCRL6, IL27, TEK, MSMO1, CCR5, RC3H2, TCAP, CD52, PLPP3, RBP1, EPB41L5, TNIK, RADIL,
ENTREP1, LURAP1L, LIMD1, UVRAG, S100A1, PITPNM2, ABCA6, KIAA0040, DSEL, PF4V1, TMOD4, SERPING1, GPA33, PGM5, FZD1, TSPAN12, TMEM132C, CA4, RBMY1E, VXN, ST6GALNAC5, TPR, CNTFR, PRDM5, MARK4,
CLEC1B, TRPM6, SYNPO2L, HOXA3, TUBB1, ABCG2, SOX7, GPBAR1, CCDC68, ETV1, CCDC85A, CES1, C8B, ARHGEF26, CALB2, TCEA2, CFD, MOGAT1, PDE4D, XKR6, SYNM, CNTLN, STC2, RSPO1, TNXB,
DOCK4, RNF122, TAL1, MYRF, FRAS1, NPR3, RUNDC3B, EDN3, CT45A7, TIMP3, PDE1C, RAVER2, PRG4, CASKIN2, LYPLAL1, PDE6A, SHANK3, RHOJ, MVB12B, ST6GALNAC3, CDADC1, TRAPPC8, PTPN14, PHACTR2, SLC30A4,
FGD4, CYP21A2, GPIHBP1, RGS9, IHH, NR2F1, CHRM2, SLC48A1, LILRA4, POPDC3, AHNAK, AFAP1L1, ERP44, VEGFA, MAP2, CDIP1, GDF10, TTLL7, ANKRD29, FGL2, UNC13D, ADH1C, PTPRQ, CASP12, LPL,
STN1, STARD9, LILRA6, INMT, RGS9BP, RBMY1F, LSM3, SH3GL3, PKHD1L1, OR4F21, ASTN1, EXOC3L4, CAVIN1, ANKDD1A, PPARGC1A, STAC, PKIA, GPR158, RETN, CCN5, BEX2, PPFIBP1, IFNG, COL6A6, SIRPG,
LAIR1, CT45A6, CLIC5, GPC3, ODAM, SEMA5A, GSG1, MAGEE1, GCOM1, SPACA4, SPPL3, RBP2, CRIP1, TUBB6, SYT15, PDPN, CHRDL1, SLC46A2, VGLL3, SYT15B, NRIP2, SCN4B, RNASE13, THRB, MAOB,
MEIS1, SGCG, SYDE2, CDC50A, TMEM100, BNIP2, AGTPBP1, TBC1D10C, PLAC9, CAMK2N1, RGL1, RAG1, SH3D19, FAM162B, RBMY1C, PLEKHH2, SEPTIN8, LRRN3, PHACTR1, TMEM74B, CDK6, DDX10, STXBP6, MYO5B, MPDZ,
KCNH6, SHISA3, GBP4, TTN, P2RY1, DAPK2, MOB3B, ABLIM3, BCL6B, LAMA3, HIGD1B, DUOX1, CTNNAL1, KCNA4, SLC26A2, PGAP4, DCDC2, NLRC4, BMAL1, CLEC1A, PRKAR2B, MYH10, THPO, KANK3, CT45A1,
MFAP3L, MCPH1, NCOA1, CTNS, HES7, RPRM, LYPD5, DACH1, H3-3A, LAMP3, LAIR2, CLCN4, AKR1C1, EFEMP1, SMTNL2, SPTBN1, APBB2, ADARB1, PTPRD, VSIG10, SRRM4, CCR9, SOSTDC1, PRICKLE1, GATA5,
RYR2, WNT3A, EMCN, DTL, CDO1, SLC2A12, ADH1A, AQP4, RAB37, NECAB1, PRAM1, ZFHX3, CUL3, TRIOBP, UGT2B11, GPR4, TBX3, APOL2, MGAT3, ZBTB38, SRGAP2, RASIP1, CTNND2, CT45A5, GNRH1,
SEMA3E, ADAMTSL3, VEGFD, RANBP2, RNF182, SEMA3D, SESTD1, SYNE2, RANBP3L, GRK5, FABP5, PCDH11Y, ORMDL1, TCF21, PKNOX2, FOXF1, TBX2, OR4F16, ADARB2, CD5L, SLC1A1, APOL1, HECW2, TTL, SOWAHC,
HEY1, LRP4, NTNG1, FZD8, FAM20B, MAMDC2, PCYOX1, LILRB1, GABARAPL1, TGM2, FGD5, UGT2B4, ATXN1L, SLC19A3, JCAD, SLC2A6, ARAP3, APOL3, FFAR3, ACACB, PCOLCE2, DMRT2, PVR, AKR1C4, ASPA,
UGT2B28, CYP3A43, VWF, PCDHGA8, IGSF10, CCK, ANO2, FOXF2, FGF2, FBXO11, PRCD, C1QTNF7, RSPO2, PLCB1, PGAP1, ZNF740, HIVEP3, TGM1, TRPV2, FBP2, KITLG, PCDH11X, ADGRB3, AKR1C2, AVPI1,
SERTM1, UQCRB, APOL4, GZMB, ELMOD1, ALPK3, DDAH2, TRMT9B, SGCE, CPB2, ITLN2, FXYD4, CHRM1, CDH13, NRARP, SH3GL2, SLC8A3, ICAM4, TTC28, SYNE3, MITF, HIC2, CST6, ACSS3, PDE7B,
TNXA, FGF10, LRRN4CL, ADH1B, GPER1, DNASE1L3, SH2D3C, KIAA0408, LILRA3, CFL2, NDRG4, PIP5K1B, MYO1B, BDH2
